Organism: Homo sapiens
Source: Harmonizome dataset COSMIC Cell Line Gene CNV Profiles
Set type: cell line
Association: gene-cell line associations by copy number variation of gene across cell lines
Measurement: copy number variation by microarray

High copy number (1):
- IGHD (immunoglobulin heavy constant delta)

Low copy number (3):
LINC00221 LINC00226 ADAM6

Gene set: JIYOYEP-2003
